DGIdb Drug Targets 2026
Organism: Homo sapiens
Source: Harmonizome
Sets of proteins targeted by drugs by data aggregation

ENCEQUIDAR: ABCB1
EPICATECHIN GALLATE: ARNT, ALB, TAS2R39, MET, HIF1A
CAFICRESTAT: AKR1B1
RITODRINE: KCNMB2, PDE4B, ADRB2
FANETIZOLE: AR
DELAPRIL: ACE
VINDESINE SULFATE: AR
BMY-7378: ADRA1B, ADRA1D, ADRA1A, HTR1A
LOMITAPIDE MESYLATE: MTTP, P4HB, PCSK9, APOB, LDLR
MRS1088: ADORA3, ADORA2A
AMI-1: PRMT1, ESR1, AR
BROTIZOLAM: AR
NMS-1286937: PLK1
ARBUTAMINE: ADRB1
CHLOROPROCAINE: CYB5R3, ATP1A1, BCHE, SCN10A, G6PD
  Procaine in which one of the hydrogens ortho- to the carboxylic acid group is substituted by chlorine. It is used as its monohydrochloride salt as a local anaesthetic, particularly for oral surgery. It has the advantage over lidocaine of constricting blood vessels, so reducing bleeding. (Chemical Entities of Biological Interest Ontology, CHEBI_3636)
CLOROTEPINE: DRD1, CBX1, ATXN2
KT-109: ABHD6, DAGLA, DAGLB
BETA-CCM: HSD17B10, CYP2C19, CYP1A2, CYP3A4
NORCLOBAZAM: ABCG2, CYP2C19, GABRA2
DROSPIRENONE: NR3C2, PGR, AR, CYP2C19
JMV1116: BDKRB2
ENOXIMONE: PDE3A, PDE3B, DRD1, ATAD5, EHMT2
DIBENZOYLMETHANE: SMN2, SMN1, NFE2L2, AR
  A beta-diketone that is acetylacetone (acac) in which both methyl groups have been replaced by phenyl groups. It is a minor constituent of the root extract of licorice (Glycyrrhiza glabra) and exhibits antimutagenic and anticancer effects. (Chemical Entities of Biological Interest Ontology, CHEBI_75417)
DINITRO CRESOL: CXCL8, RORC, NFE2L2, AR
AG1478: NFKB1, EGFR, MAPK1, ATAD5, HSD17B10, CYP1A2
NAMODENOSON: ADORA3, ADORA2B, ADORA1, ADORA2A, NFE2L2
DOXORUBICIN LIPOSOME: BRAF, PIK3CA, TP53
CLEMASTINE FUMARATE: HRH1, ATXN2
AI-850: BCL2, TUBB1
MRS1066: ADORA2A
